inviable elongated mononucleate aseptate cell with cell cycle arrest at mitotic G2/M phase transition
Schizosaccharomyces pombe, PomBase single-locus phenotype annotations

A cell morphology phenotype in which a vegetative cell is inviable, contains one nucleus, has no septum, is elongated, and progression through the mitotic cell cycle is arrested at the mitotic G2/M phase transition.

Identifier: FYPO:0004922
Synonyms: elongated inviable mononucleate aseptate cell with mitotic cell cycle arrest at mitotic G2/M phase transition during vegetative growth; elongated inviable mononucleate aseptate vegetative cell with cell cycle arrest at mitotic G2/M phase transition; inviable elongated mononucleate aseptate vegetative cell arrested at G2/M; inviable elongated mononucleate aseptate vegetative cell with cell cycle arrest at mitotic G2/M phase transition; inviable elongated mononucleate aseptate vegetative cell with cell cycle arrest at mitotic G2/M phase transition during mitotic cell cycle; inviable elongated mononucleate aseptate vegetative cell with mitotic cell cycle arrest at mitotic G2/M phase transition
Parent terms: is a inviable elongated mononucleate aseptate cell; is a inviable mononucleate aseptate cell with cell cycle arrest at mitotic G2/M phase transition; is a inviable elongated mononucleate cell with cell cycle arrest at mitotic G2/M phase transition

Genes whose perturbation gives this phenotype (9):
- cut9 (anaphase-promoting complex TPR lobe subcomplex subunit Cut9/Apc6): cut9-M3 (partial_amino_acid_deletion, Overexpression, microscopy) PMID:9264466
- sds21 (serine/threonine protein phosphatase PP1 catalytic subunit Sds21): sds21-TPPR (amino_acid_insertion_and_deletion, Overexpression, cell growth assay) PMID:7957097
- ubc11 (ubiquitin-conjugating enzyme E2-C Ubc11): ubc11+ (wild_type, Knockdown, microscopy) PMID:9154838
- mcm6 (MCM DNA helicase complex subunit Mcm6): mis5-226 (unknown, Not assayed or wild type, microscopy) PMID:15507118; mis5-628 (unknown, Not assayed or wild type, microscopy) PMID:15507118
- sfh1 (RSC complex subunit Sfh1): sfh1-13 (amino_acid_mutation, Not assayed or wild type, microscopy) PMID:30155942
- cdc2 (cyclin-dependent protein kinase Cdk1/Cdc2): cdc2-A21 (amino_acid_mutation, Not assayed or wild type, microscopy) PMID:1316996
- tif1 (translation initiation factor eIF4A Tif1): tif1-d3 (unknown, Overexpression, cell growth assay) PMID:10462529
- cdc18 (MCM loader): cdc18-641 (unknown, Not assayed or wild type, microscopy) PMID:15507118
- top3 (DNA topoisomerase III): top3-105 (unknown, Not assayed or wild type, microscopy) PMID:15507118
